mitochondrial isopropylmalate transmembrane transport
Schizosaccharomyces pombe, Gene Ontology annotations

The process in which 2-isopropylmalate(2-) is transported across a mitochondrial membrane, into or out of the mitochondrion.

Identifier: GO:1990556
Parent terms: is a 2-isopropylmalate(2-) transmembrane transport
Aspect: biological process
Evidence codes: ISO sequence orthology

Genes annotated directly (1):
- oac1 (anion transporter): involved in, ISO
